Organism: Homo sapiens
Source: Harmonizome dataset PFOCR Pathway Figure Associations 2024
Set type: pathway
Association: protein-pathway associations extracted from figures in published literature
Measurement: association by literature curation

Genes (7):
- GRIA1 (glutamate ionotropic receptor AMPA type subunit 1)
- GRIA2 (glutamate ionotropic receptor AMPA type subunit 2)
- GRIA4 (glutamate ionotropic receptor AMPA type subunit 4)
- NPTX1 (neuronal pentraxin 1)
- NPTX2 (neuronal pentraxin 2)
- NPTXR (neuronal pentraxin receptor)
- GRIA3 (glutamate ionotropic receptor AMPA type subunit 3)

Set: PMC2270353__F4
NPTX2 pathway obtained by means of the Resnet 5.0 eukaryotic database of molecular interactions (Ariadne) overlayed with microarray expression values (Pathway Figure Optical Character Recognition, )
Study: PMC2270353
Link: https://pfocr.wikipathways.org/figures/PMC2270353__F4.html
